# estrogen response element binding

Organism: Xenopus tropicalis
Source: Gene Ontology annotations
Aspect: molecular function
Evidence codes: IBA biological aspect of ancestor

Binding to an estrogen response element (ERE), a conserved sequence found in the promoters of genes whose expression is regulated in response to estrogen.

Genes annotated directly: enables, IBA (11):
nr6a1 nr3c1 pgr ar esrrb esr1 nr3c2 esr2 esrra esrrgr esrrg

Identifier: GO:0034056
Synonyms: ERE binding
Parent terms: is a RNA polymerase II cis-regulatory region sequence-specific DNA binding
